CDKN2C (Homo sapiens): relations recorded in curated interaction databases

CDKN2C interacts with ACOX1 (BioGRID) [PMID 33961781]; AHCYL1 (IntAct/BioGRID) [PMID 25416956, 25910212, 31515488, 32296183]; AK2 (BioGRID) [PMID 24981860]; AKT1 (BioGRID) [PMID 28205554]; ANGPTL4 (IntAct/BioGRID) [PMID 25640309]; ANKRD44 (IntAct/BioGRID) [PMID 26186194, 28514442, 33961781]; APLP1 (IntAct/BioGRID/HPRD) [PMID 16169070]; APP (IntAct) [PMID 32814053]; ARNT (BioGRID) [PMID 28205554]; ATM (BioGRID) [PMID 15680327]; ATR (BioGRID) [PMID 15680327]; ATXN7L1 (BioGRID) [PMID 33961781]; AVP (IntAct/BioGRID) [PMID 28514442, 33961781]; BEX4 (BioGRID) [PMID 33961781]; CARTPT (BioGRID) [PMID 33961781]; CASP6 (IntAct) [PMID 32814053]; CCDC90B (IntAct/BioGRID/HPRD) [PMID 16169070]; CCND1 (IntAct/BioGRID) [PMID 21654808, 28514442, 33961781]; CCND2 (BioGRID) [PMID 28205554]; CCND3 (IntAct/BioGRID) [PMID 26186194, 28514442, 33961781]; CCNE1 (BioGRID) [PMID 28205554]; CDA (IntAct/BioGRID) [PMID 28514442, 33961781]; CDC37 (BioGRID) [PMID 24981860]; CDK4 (BIND/IntAct/BioGRID/HPRD) [PMID 8001816, 9482104, 10022865, 11900540, 17353931, 21988832 and 14 more]; CDK6 (BIND/IntAct/BioGRID/HPRD) [PMID 8001816, 8840966, 9482104, 10022865, 11124804, 12370184 and 14 more].
CDKN2C interacts with CDKN2A (BioGRID/HPRD) [PMID 8259215, 24981860]; CDKN2B (BioGRID) [PMID 24981860, 28205554]; CDKN2D (BioGRID) [PMID 24981860]; COL20A1 (IntAct/BioGRID) [PMID 28514442]; COPS6 (IntAct/BioGRID/HPRD) [PMID 16169070]; CRX (IntAct/BioGRID) [PMID 32296183]; CTDSP1 (IntAct/BioGRID) [PMID 32296183]; CYLD (BioGRID) [PMID 33654169]; DNAAF8 (BioGRID) [PMID 33961781]; DRAP1 (IntAct/BioGRID/HPRD) [PMID 16169070]; EPHA2 (BioGRID) [PMID 28205554]; ERBB2 (BioGRID) [PMID 28205554]; EZH2 (IntAct/BioGRID) [PMID 26496610]; FGFR4 (BioGRID) [PMID 28205554]; GAS2L1 (IntAct/BioGRID) [PMID 26186194, 28514442]; GDF9 (IntAct/BioGRID/HPRD) [PMID 16169070]; GIP (BioGRID) [PMID 33961781]; GOPC (IntAct/BioGRID) [PMID 21988832]; GPSM3 (BioGRID) [PMID 33961781]; GREB1 (IntAct/BioGRID) [PMID 25640309]; GRM1 (BioGRID) [PMID 28205554]; HIP1 (IntAct) [PMID 32814053]; KRT31 (IntAct/BioGRID) [PMID 32296183]; LAMP2 (IntAct) [PMID 32814053]; LATS2 (BioGRID) [PMID 28205554].
CDKN2C interacts with LNX2 (IntAct/BioGRID) [PMID 27107012]; LRIF1 (BioGRID/HPRD) [PMID 16169070]; LY96 (IntAct/BioGRID) [PMID 21988832]; MAP2K3 (BioGRID) [PMID 28205554]; MAP2K5 (BioGRID) [PMID 28205554]; MAPK1 (BioGRID) [PMID 24981860]; MAPK10 (BioGRID) [PMID 16007099]; MAPK8 (BioGRID) [PMID 16007099]; MARS2 (BioGRID) [PMID 33961781]; MTA3 (IntAct/BioGRID) [PMID 25640309]; MTMR14 (BioGRID) [PMID 28675297]; MYC (BioGRID) [PMID 28205554]; NAGK (IntAct/BioGRID) [PMID 25416956, 25910212, 31515488]; NAT2 (IntAct/BioGRID) [PMID 25640309]; NF2 (BioGRID) [PMID 28205554]; NIF3L1 (IntAct/BioGRID) [PMID 25416956, 25910212]; PBX4 (IntAct/BioGRID) [PMID 32296183]; PDGFRA (BioGRID) [PMID 28205554]; PLEKHG4 (IntAct/BioGRID) [PMID 32296183]; POU6F2 (IntAct/BioGRID) [PMID 32296183]; PPM1J (BioGRID) [PMID 33961781]; PPP2CA (IntAct/BioGRID) [PMID 21988832]; PROSER2 (IntAct/BioGRID) [PMID 28514442, 33961781]; PRPF40A (IntAct) [PMID 32814053]; PYM1 (IntAct/BioGRID) [PMID 28514442, 33961781].
CDKN2C interacts with QPCTL (BioGRID) [PMID 17353931]; RAF1 (BioGRID) [PMID 28205554]; RBM48 (IntAct/BioGRID/HPRD) [PMID 16169070]; REL (IntAct/BioGRID) [PMID 25416956, 25910212, 31515488]; RIF1 (IntAct) [PMID 16169070]; RIN3 (IntAct/BioGRID) [PMID 32552912]; SCGB2A2 (IntAct/BioGRID) [PMID 25640309]; SLX1A (IntAct/BioGRID) [PMID 28514442, 33961781]; SLX1B (IntAct/BioGRID) [PMID 28514442, 33961781]; SNU13 (IntAct/BioGRID/HPRD) [PMID 16169070]; SORBS3 (IntAct/BioGRID) [PMID 32296183]; SPX (BioGRID) [PMID 33961781]; ST14 (IntAct/BioGRID) [PMID 25640309]; STK11 (BioGRID) [PMID 28205554]; TCF12 (IntAct/BioGRID) [PMID 25416956, 25910212, 31515488]; TCF4 (IntAct/BioGRID) [PMID 25416956, 25910212, 31515488]; TLE1 (IntAct/BioGRID/HPRD) [PMID 16169070]; TP53 (IntAct/BioGRID/HPRD) [PMID 16169070]; TRIM67 (BioGRID) [PMID 36215168]; UBQLN2 (BioGRID) [PMID 30442662]; UNC119 (IntAct/BioGRID/HPRD) [PMID 16169070].